# skeletal muscle atrophy

Organism: Gallus gallus
Source: Gene Ontology annotations
Aspect: biological process
Evidence codes: IEA electronic annotation

A process, occurring in skeletal muscle, that is characterized by a decrease in protein content, fiber diameter, force production and fatigue resistance in response to different conditions such as starvation, aging and disuse.

Genes annotated directly (1):
- CFLAR (CASP8 and FADD like apoptosis regulator): involved in, IEA

Identifier: GO:0014732
Parent terms: is a striated muscle atrophy; is a skeletal muscle adaptation
